# HP_COLOR_VISION_DEFECT

Organism: Homo sapiens
Source: MSigDB 2026.2.Hs, Human Phenotype Ontology

Color vision defect. An anomaly in the ability to discriminate between or recognize colors. [https://orcid.org/0000-0002-0736-9199]

Members (234):
ABCA4, ACO2, ADAM9, ADGRV1, AFG3L2, AGBL5, AHI1, AHR, AIPL1, ALDH3A2, ALMS1, ANOS1, ARHGEF18, ARL2BP, ARL3, ARL6, ATF6, BBIP1, BBS1, BBS10, BBS12, BBS2, BBS4, BBS5, BBS7,
BBS9, BEST1, C1QTNF5, CA4, CABP4, CACNA1F, CACNA2D4, CC2D2A, CCDC141, CDHR1, CEP19, CEP290, CEP78, CERKL, CFAP20, CFAP410, CFAP418, CHD7, CHM, CLRN1, CNGA1, CNGA3, CNGB1, CNGB3, CNNM4,
COQ8B, CRB1, CRX, CYP4V2, DCC, DHDDS, DHX38, DNAJC30, DNAJC6, DNM1L, DRAM2, DUSP6, ELOVL4, EMX2, EYS, FA2H, FAM161A, FEZF1, FGF14, FGF17, FGF8, FGFR1, FLRT3, FOXC1, FSCN2,
FSD1L, GNAT2, GRK1, GUCA1A, GUCA1B, GUCY2D, HESX1, HGSNAT, HKDC1, HS6ST1, HTRA2, IDH3A, IDH3B, IFT140, IFT172, IFT27, IFT43, IFT74, IFT88, IL17RD, IMPDH1, IMPG1, IMPG2, KCNJ13, KIAA1549,
KIZ, KLHL7, LCA5, LRAT, LRRK2, LZTFL1, MAK, MCAT, MECR, MERTK, MFN2, MFSD8, MKKS, MKS1, MORC2, MT-ATP6, MT-CO1, MT-CO3, MT-CYB, MT-ND1, MT-ND2, MT-ND4, MT-ND4L, MT-ND5, MT-ND6,
MTRFR, MTTP, MYO7A, NBAS, NDNF, NDUFS2, NEK2, NMNAT1, NPHP1, NR2E3, NRL, OFD1, OPA1, OPA3, OPN1LW, OPN1MW, OPN1SW, OTX2, PARK7, PAX6, PCARE, PDE6A, PDE6B, PDE6C, PDE6G,
PDE6H, PDXK, PDZD7, PINK1, PITPNM3, POC1B, PODXL, POLG, POMGNT1, PPIB, PRCD, PRKN, PROK2, PROKR2, PROM1, PRPF3, PRPF31, PRPF4, PRPF6, PRPF8, PRPH2, RAB28, RAX2, RBP3, RBP4,
RDH12, REEP6, RGR, RHO, RIMS1, RLBP1, RNU4-2, RNU6-1, RNU6-2, RNU6-8, RNU6-9, ROM1, RP1, RP1L1, RP2, RP9, RPE65, RPGR, RPGRIP1, RRM1, RTN4IP1, SAG, SAXO6, SCAPER, SCLT1,
SDCCAG8, SEMA3A, SEMA4A, SLC7A14, SNCA, SNRNP200, SOX10, SPATA7, SPRY4, SYNJ1, TACR3, TIMM8A, TK2, TLCD3B, TMEM126A, TMEM216, TOP3A, TOPORS, TRIM32, TRIM44, TTC8, TTLL5, TUB, TULP1, UBAP1L,
UCHL1, UNC119, USH2A, VPS13C, WDPCP, WDR11, WHRN, ZNF408, ZNF513

Exact source: HP:0000551
